# phosphatidylinositol bisphosphate phosphatase activity (GO:0034593)

Organism: Mus musculus
Source: miEAA, GO Annotations indirect mature

microRNAs (4):
- mmu-let-7b-5p
- mmu-miR-15a-5p
- mmu-miR-758-3p
- mmu-miR-9-5p
